TRIM24 (tripartite motif containing 24) (part 3 of 4)
Homo sapiens, TFLink, small- and large-scale evidence

Targets, continued:
MRPS28, MRPS30, MRPS31, MRPS33, MRPS34, MRPS35, MRPS5, MRPS6, MRPS7, MRPS9, MRRF, MRS2, MRTFA, MRTFB, MRTO4, MS4A13, MS4A3, MS4A4A, MS4A5, MS4A6A, MS4A6E, MSANTD2, MSANTD3, MSANTD4, MSC,
MSH2, MSH3, MSH5, MSH6, MSI1, MSI2, MSL1, MSL2, MSL3, MSLN, MSLNL, MSMO1, MSN, MSR1, MSRA, MSRB1, MSRB2, MSRB3, MST1, MST1R, MSTO1, MSX1, MSX2, MT-ATP6, MT-ATP8,
MT-CO1, MT-CO2, MT-CO3, MT-CYB, MT-ND1, MT-ND2, MT-ND3, MT-ND4, MT-ND4L, MT-ND5, MT-ND6, MT1F, MT1G, MT1H, MT1X, MT2A, MT3, MTA1, MTA2, MTA3, MTAP, MTARC1, MTARC2, MTBP, MTCH1,
MTCH2, MTCL1, MTCL2, MTCP1, MTDH, MTERF1, MTERF2, MTERF3, MTERF4, MTF1, MTF2, MTFMT, MTFP1, MTFR1, MTFR1L, MTFR2, MTG1, MTG2, MTHFD1, MTHFD1L, MTHFD2, MTHFD2L, MTHFR, MTHFS, MTHFSD,
MTIF2, MTIF3, MTLN, MTM1, MTMR1, MTMR10, MTMR12, MTMR14, MTMR2, MTMR3, MTMR4, MTMR7, MTMR9, MTNAP1, MTNR1A, MTNR1B, MTO1, MTOR, MTPAP, MTPN, MTR, MTRES1, MTREX, MTRF1, MTRF1L,
MTRFR, MTRR, MTSS1, MTSS2, MTTP, MTURN, MTUS1, MTUS2, MTX1, MTX2, MTX3, MUC1, MUC5B, MUL1, MUS81, MUTYH, MVB12A, MVB12B, MVD, MVK, MX1, MX2, MXD1, MXD3, MXD4,
MXI1, MXRA7, MXRA8, MYADM, MYB, MYBBP1A, MYBL1, MYBL2, MYBPC1, MYBPC2, MYBPH, MYC, MYCBP, MYCBP2, MYCBPAP, MYCL, MYD88, MYDGF, MYEF2, MYEOV, MYG1, MYH10, MYH14, MYH9, MYL11,
MYL12A, MYL12B, MYL3, MYL4, MYL5, MYL6, MYL6B, MYL9, MYLIP, MYLK, MYLK3, MYNN, MYO10, MYO15B, MYO18A, MYO18B, MYO19, MYO1A, MYO1B, MYO1C, MYO1D, MYO1E, MYO1F, MYO1G, MYO3A,
MYO5A, MYO5B, MYO5C, MYO6, MYO9A, MYO9B, MYOCD, MYOCOS, MYOM1, MYOM2, MYORG, MYPOP, MYRF, MYRIP, MYSM1, MYT1L, MYZAP, MZB1, MZF1, MZT1, MZT2A, MZT2B, N4BP1, N4BP2, N4BP2L2,
N4BP3, NAA10, NAA15, NAA16, NAA20, NAA25, NAA30, NAA35, NAA38, NAA40, NAA50, NAA60, NAA80, NAAA, NAALADL2, NAB1, NAB2, NABP1, NABP2, NACA, NACC1, NACC2, NADK, NADK2, NADSYN1,
NAE1, NAF1, NAGA, NAGK, NAGLU, NAGPA, NAIF1, NALF2, NAMPT, NANOS1, NANOS3, NANP, NANS, NAP1L1, NAP1L3, NAP1L4, NAP1L5, NAPA, NAPB, NAPEPLD, NAPG, NAPRT, NARF, NARS1, NARS2,
NAT1, NAT10, NAT14, NAT9, NATD1, NAV1, NAV2, NAV3, NAXD, NAXE, NBAS, NBEA, NBEAL1, NBEAL2, NBL1, NBN, NBPF1, NBPF11, NBPF12, NBPF14, NBPF15, NBPF19, NBPF26, NBPF3, NBPF9,
NCALD, NCAM1, NCAM2, NCAPD2, NCAPD3, NCAPG, NCAPG2, NCAPH, NCAPH2, NCBP1, NCBP2, NCBP2AS2, NCBP3, NCDN, NCEH1, NCF2, NCF4, NCK1, NCK2, NCKAP1, NCKAP1L, NCKAP5L, NCKIPSD, NCLN, NCMAP,
NCOA1, NCOA2, NCOA3, NCOA4, NCOA5, NCOA6, NCOA7, NCOR1, NCOR2, NCR3LG1, NCS1, NCSTN, NDC1, NDC80, NDE1, NDEL1, NDFIP1, NDFIP2, NDN, NDOR1, NDRG1, NDRG2, NDRG3, NDRG4, NDST1,
NDST2, NDST3, NDUFA1, NDUFA10, NDUFA11, NDUFA12, NDUFA13, NDUFA2, NDUFA3, NDUFA5, NDUFA6, NDUFA7, NDUFA9, NDUFAB1, NDUFAF1, NDUFAF2, NDUFAF3, NDUFAF4, NDUFAF5, NDUFAF6, NDUFAF7, NDUFAF8, NDUFB1, NDUFB10, NDUFB11,
NDUFB2, NDUFB3, NDUFB4, NDUFB5, NDUFB6, NDUFB7, NDUFB8, NDUFB9, NDUFC1, NDUFC2, NDUFC2-KCTD14, NDUFS1, NDUFS2, NDUFS3, NDUFS4, NDUFS5, NDUFS6, NDUFS7, NDUFS8, NDUFV1, NDUFV2, NDUFV3, NEB, NEBL, NECAB2,
NECAB3, NECAP1, NECAP2, NECTIN1, NECTIN2, NECTIN3, NECTIN4, NEDD1, NEDD4, NEDD4L, NEDD8, NEDD8-MDP1, NEDD9, NEFH, NEGR1, NEIL1, NEIL2, NEIL3, NEK1, NEK10, NEK11, NEK2, NEK3, NEK4, NEK5,
NEK6, NEK7, NEK8, NEK9, NELFA, NELFB, NELFCD, NELFE, NELL1, NELL2, NEMF, NEMP1, NEMP2, NENF, NEO1, NET1, NETO1, NETO2, NEU3, NEURL1, NEURL1B, NEURL2, NEURL3, NEURL4, NEUROD4,
NEUROG1, NEUROG2, NEUROG3, NEXMIF, NF1, NF2, NFASC, NFAT5, NFATC1, NFATC2, NFATC2IP, NFATC3, NFATC4, NFE2, NFE2L1, NFE2L2, NFE2L3, NFIA, NFIB, NFIC, NFIL3, NFIX, NFKB1, NFKB2, NFKBIA,
NFKBIB, NFKBID, NFKBIE, NFKBIL1, NFKBIZ, NFRKB, NFS1, NFU1, NFX1, NFXL1, NFYA, NFYB, NFYC, NGEF, NGF, NGFR, NGLY1, NGRN, NHEJ1, NHERF1, NHERF2, NHLRC1, NHLRC2, NHLRC3, NHP2,
NHS, NHSL1, NHSL3, NIBAN1, NIBAN2, NIBAN3, NICN1, NICOL1, NID1, NID2, NIF3L1, NIFK, NIM1K, NIN, NINJ1, NINJ2, NINL, NIP7, NIPA1, NIPA2, NIPAL1, NIPAL2, NIPAL3, NIPBL, NIPSNAP1,
NIPSNAP2, NIPSNAP3A, NIPSNAP3B, NISCH, NIT1, NIT2, NKAIN1, NKAIN2, NKAIN3, NKAIN4, NKAP, NKAPD1, NKD1, NKD2, NKG7, NKIRAS1, NKIRAS2, NKPD1, NKRF, NKTR, NKX1-1, NKX1-2, NKX2-1, NKX2-2, NKX2-5,
NKX2-6, NKX2-8, NKX3-1, NKX3-2, NKX6-1, NKX6-2, NKX6-3, NLE1, NLGN1, NLGN2, NLGN4Y, NLK, NLN, NLRC4, NLRC5, NLRP1, NLRP12, NLRP14, NLRP2, NLRP3, NLRP4, NLRP7, NLRX1, NMB, NMBR,
NMD3, NME1, NME2, NME3, NME4, NME5, NME6, NME7, NME9, NMI, NMNAT1, NMNAT3, NMRAL1, NMRK1, NMT1, NMT2, NMU, NMUR1, NNAT, NNMT, NNT, NOAZFP, NOB1, NOC2L, NOC3L,
NOC4L, NOCT, NOD1, NOD2, NOG, NOL10, NOL11, NOL12, NOL3, NOL4L, NOL6, NOL7, NOL8, NOL9, NOLC1, NOM1, NOMO2, NOMO3, NOP10, NOP14, NOP16, NOP2, NOP53, NOP56, NOP58,
NOP9, NOPCHAP1, NOS1AP, NOS3, NOSIP, NOTCH1, NOTCH2, NOTCH2NLA, NOTCH3, NOTUM, NOVA1, NOVA2, NOX5, NOXA1, NOXO1, NPAS1, NPAS2, NPAS3, NPAS4, NPAT, NPB, NPC1, NPC2, NPDC1, NPEPL1,
NPEPPS, NPFFR1, NPFFR2, NPHP1, NPHP3, NPHP4, NPHS1, NPIPB2, NPL, NPLOC4, NPM1, NPM2, NPM3, NPPB, NPPC, NPR1, NPR2, NPR3, NPRL2, NPRL3, NPTN, NPTX1, NPTX2, NPTXR, NPW,
NQO1, NQO2, NR1D1, NR1D2, NR1H2, NR1H3, NR1I2, NR2C1, NR2C2, NR2C2AP, NR2F1, NR2F2, NR2F6, NR3C1, NR3C2, NR4A1, NR4A2, NR4A3, NR6A1, NRARP, NRAS, NRBF2, NRBP1, NRBP2, NRCAM,
NRDC, NRDE2, NREP, NRF1, NRG1, NRG2, NRG3, NRG4, NRGN, NRIP1, NRIP3, NRL, NRM, NRN1, NRN1L, NRP1, NRP2, NRROS, NRSN1, NRSN2, NRTN, NRXN1, NRXN2, NRXN3, NSA2,
NSD1, NSD2, NSD3, NSDHL, NSFL1C, NSG2, NSL1, NSMAF, NSMCE1, NSMCE2, NSMCE3, NSMCE4A, NSMF, NSRP1, NSUN2, NSUN3, NSUN4, NSUN5, NSUN6, NT5C, NT5C1A, NT5C2, NT5C3A, NT5C3B, NT5DC1,
NT5DC2, NT5DC3, NT5E, NT5M, NTAN1, NTAQ1, NTF3, NTF4, NTHL1, NTMT1, NTN1, NTN3, NTN4, NTNG1, NTNG2, NTPCR, NTRK1, NTRK2, NTSR1, NTSR2, NUAK1, NUAK2, NUB1, NUBP1, NUBP2,
NUBPL, NUCB2, NUCKS1, NUCLEOLIN, NUDC, NUDCD1, NUDCD2, NUDCD3, NUDT1, NUDT11, NUDT12, NUDT13, NUDT14, NUDT15, NUDT16, NUDT16L1, NUDT17, NUDT18, NUDT19, NUDT2, NUDT21, NUDT22, NUDT3, NUDT4, NUDT4B,
NUDT5, NUDT6, NUDT7, NUDT8, NUDT9, NUF2, NUFIP1, NUFIP2, NUMA1, NUMB, NUMBL, NUP107, NUP133, NUP153, NUP155, NUP160, NUP188, NUP205, NUP210, NUP214, NUP37, NUP42, NUP43, NUP50, NUP54,
NUP58, NUP62, NUP85, NUP88, NUP93, NUP98, NUPR1, NUS1, NUSAP1, NUTF2, NUTM1, NVL, NWD1, NXF1, NXN, NXNL2, NXPE3, NXPH1, NXPH2, NXPH3, NXPH4, NXT1, NXT2, NYAP1, NYAP2,
OAF, OARD1, OAS2, OAS3, OASL, OAT, OAZ1, OAZ2, OAZ3, OBI1, OBSCN, OBSCN-AS1, OBSL1, OCC1, OCEL1, OCIAD1, OCIAD2, OCLN, OCRL, OCSTAMP, ODAD1, ODAD2, ODAD3, ODAD4, ODC1,
ODF2, ODF2L, ODR4, OFD1, OGA, OGDH, OGDHL, OGFOD1, OGFOD2, OGFOD3, OGFR, OGFRL1, OGG1, OGT, OIP5, OLA1, OLAH, OLFM1, OLFM2, OLFM3, OLFML2A, OLFML2B, OLIG1, OLR1, OMA1,
OMG, ONECUT1, ONECUT2, OOEP, OPA1, OPA3, OPHN1, OPLAH, OPN3, OPRD1, OPRK1, OPRL1, OPRM1, OPTN, OR10J3, OR10S1, OR13A1, OR2B2, OR4K17, OR6P1, ORAI1, ORAI2, ORAI3, ORC2, ORC3,
ORC4, ORC5, ORC6, ORMDL1, ORMDL2, ORMDL3, OS9, OSBP2, OSBPL10, OSBPL11, OSBPL1A, OSBPL2, OSBPL3, OSBPL5, OSBPL6, OSBPL7, OSBPL8, OSBPL9, OSCAR, OSCP1, OSER1, OSGEP, OSGEPL1, OSGIN1, OSGIN2,
OSM, OSMR, OSR1, OSR2, OST4, OSTF1, OSTM1, OTOP2, OTOR, OTUB1, OTUB2, OTUD1, OTUD3, OTUD4, OTUD5, OTUD6B, OTUD7A, OTUD7B, OTULIN, OTULINL, OTX1, OVCA2, OVOL1, OVOL2, OXA1L,
OXCT1, OXLD1, OXNAD1, OXR1, OXSM, OXSR1, OXTR, P2RX1, P2RX2, P2RX4, P2RX5, P2RX6, P2RY1, P2RY12, P2RY2, P2RY6, P2RY8, P3H1, P3H2, P3H3, P3H4, P4HA1, P4HA2, P4HA3, P4HB,
P4HTM, PA2G4, PAAF1, PAAT, PABIR1, PABIR2, PABPC1, PABPC1L, PABPC4, PABPC5, PABPN1, PABPN1L, PACC1, PACRG, PACRGL, PACS1, PACS2, PACSIN1, PACSIN2, PACSIN3, PADI2, PADI4, PAF1, PAFAH1B1, PAFAH1B2,
PAFAH1B3, PAFAH2, PAG1, PAGR1, PAH, PAICS, PAIP1, PAIP2, PAIP2B, PAK1, PAK1IP1, PAK2, PAK4, PAK5, PAK6, PALB2, PALD1, PALLD, PALM, PALM2AKAP2, PALS1, PALS2, PAM, PAM16, PAN2,
PAN3, PANK1, PANK2, PANK3, PANK4, PANO1, PANX1, PANX2, PAOX, PAPOLA, PAPSS1, PAPSS2, PAQR3, PAQR4, PAQR5, PAQR6, PAQR8, PAQR9, PARD3, PARD3B, PARD6A, PARD6B, PARD6G, PARG, PARK7,
PARL, PARM1, PARN, PARP1, PARP10, PARP11, PARP12, PARP14, PARP16, PARP2, PARP3, PARP4, PARP6, PARP8, PARP9, PARPBP, PARS2, PARVA, PARVB, PARVG, PASK, PATJ, PATL1, PATL2, PATZ1,
PAWR, PAX1, PAX5, PAX6, PAX9, PAXBP1, PAXIP1, PAXX, PBDC1, PBK, PBLD, PBRM1, PBX1, PBX2, PBX3, PBX4, PC, PCBD1, PCBD2, PCBP1, PCBP2, PCBP3, PCBP4, PCCA, PCCB,
PCDH1, PCDH11X, PCDH18, PCDH19, PCDH7, PCDH8, PCDH9, PCDHAC1, PCDHGA11, PCDHGA6, PCDHGA8, PCDHGC3, PCED1A, PCED1B, PCF11, PCGF2, PCGF3, PCGF5, PCGF6, PCID2, PCIF1, PCK1, PCK2, PCLAF, PCLO,
PCM1, PCMT1, PCMTD1, PCMTD2, PCNA, PCNP, PCNT, PCNX1, PCNX2, PCNX3, PCNX4, PCOLCE, PCOLCE2, PCP4L1, PCSK1, PCSK1N, PCSK2, PCSK4, PCSK5, PCSK6, PCSK7, PCTP, PCYOX1, PCYOX1L, PCYT1A,
PCYT2, PDAP1, PDCD1, PDCD10, PDCD11, PDCD1LG2, PDCD2, PDCD2L, PDCD4, PDCD5, PDCD6, PDCD6IP, PDCD7, PDCL, PDCL3, PDE10A, PDE11A, PDE12, PDE1B, PDE2A, PDE3B, PDE4A, PDE4B, PDE4C, PDE4D,
PDE4DIP, PDE5A, PDE6B, PDE6D, PDE7A, PDE7B, PDE8A, PDE9A, PDF, PDGFA, PDGFB, PDGFC, PDGFD, PDGFRA, PDGFRB, PDHA1, PDHB, PDHX, PDIA2, PDIA3, PDIA4, PDIA5, PDIA6, PDIK1L, PDK1,
PDK2, PDK3, PDK4, PDLIM1, PDLIM2, PDLIM3, PDLIM4, PDLIM5, PDLIM7, PDP1, PDP2, PDPK1, PDPR, PDRG1, PDS5A, PDS5B, PDSS1, PDSS2, PDX1, PDXDC1, PDXK, PDXP, PDZD11, PDZD2, PDZD4,
PDZD7, PDZD8, PDZRN3, PDZRN4, PEA15, PEAK1, PEAK3, PEBP1, PEBP4, PECAM1, PECR, PEDS1, PEDS1-UBE2V1, PEF1, PEG10, PEG3, PELI1, PELI2, PELI3, PELP1, PEMT, PENK, PEPD, PER1, PER2,
PER3, PERCC1, PERM1, PERP, PES1, PET100, PET117, PEX1, PEX10, PEX11A, PEX11B, PEX11G, PEX12, PEX13, PEX14, PEX16, PEX19, PEX2, PEX26, PEX3, PEX39, PEX5, PEX5L, PEX6, PEX7,
PFAS, PFDN1, PFDN2, PFDN4, PFDN5, PFKFB2, PFKFB3, PFKFB4, PFKL, PFKM, PFKP, PFN1, PFN2, PFN3, PFN4, PGAM1, PGAM5, PGAP1, PGAP2, PGAP3, PGAP4, PGAP6, PGBD1, PGBD2, PGBD3,
PGBD4, PGBD5, PGC, PGCKA1, PGD, PGF, PGGHG, PGGT1B, PGK1, PGLS, PGM1, PGM2, PGM2L1, PGM3, PGM5, PGP, PGPEP1, PGPEP1L, PGR, PGRMC1, PGRMC2, PGS1, PHACTR2, PHACTR3, PHACTR4,
PHAF1, PHAX, PHB1, PHB2, PHC1, PHC2, PHC3, PHETA1, PHF1, PHF10, PHF11, PHF12, PHF13, PHF14, PHF19, PHF2, PHF20, PHF20L1, PHF21A, PHF21B, PHF23, PHF24, PHF3, PHF5A, PHF6,
PHF7, PHF8, PHGDH, PHIP, PHKA1, PHKA2, PHKB, PHKG1, PHKG2, PHLDA1, PHLDA2, PHLDA3, PHLDB1, PHLDB2, PHLDB3, PHLPP1, PHLPP2, PHOSPHO2, PHPT1, PHRF1, PHTF1, PHTF2, PHYH, PHYHIPL, PHYKPL,
PI16, PI4K2A, PI4K2B, PI4KA, PI4KB, PIANP, PIAS1, PIAS2, PIAS3, PIAS4, PIBF1, PICALM, PICK1, PIDD1, PIERCE1, PIERCE2, PIEZO1, PIEZO2, PIF1, PIGA, PIGB, PIGBOS1, PIGC, PIGF, PIGG,
PIGH, PIGK, PIGL, PIGM, PIGN, PIGO, PIGP, PIGQ, PIGS, PIGT, PIGU, PIGV, PIGW, PIGX, PIGY, PIGZ, PIH1D1, PIH1D2, PIK3AP1, PIK3C2A, PIK3C2B, PIK3C3, PIK3CA, PIK3CB, PIK3CD,
PIK3CG, PIK3IP1, PIK3R1, PIK3R2, PIK3R3, PIK3R5, PIKFYVE, PILRA, PILRB, PIM1, PIM2, PIM3, PIMREG, PIN1, PINK1, PINX1, PIP4K2A, PIP4K2B, PIP4K2C, PIP4P1, PIP4P2, PIP5K1A, PIP5K1B, PIP5K1C, PIP5KL1,
PIPOX, PIR, PISD, PITHD1, PITPNA, PITPNB, PITPNC1, PITPNM1, PITPNM2, PITPNM3, PITRM1, PITX1, PITX2, PITX3, PIWIL2, PIWIL4, PJA1, PJA2, PJVK, PKD1, PKD1L2, PKD2, PKD2L2, PKDCC, PKDREJ,
PKHD1L1, PKIA, PKIB, PKIG, PKM, PKMYT1, PKN1, PKN2, PKN3, PKNOX1, PKNOX2, PKP1, PKP2, PKP3, PKP4, PLA2G12A, PLA2G15, PLA2G4B, PLA2G4C, PLA2G4F, PLA2G6, PLA2G7, PLA2R1, PLAA, PLAAT1,
PLAAT3, PLAAT5, PLAC8, PLAG1, PLAGL1, PLAGL2, PLAT, PLAU, PLAUR, PLB1, PLBD2, PLCB1, PLCB2, PLCB3, PLCB4, PLCD1, PLCD3, PLCE1, PLCG1, PLCG2, PLCH1, PLCH2, PLCL1, PLCL2, PLCXD1,
PLCXD2, PLD1, PLD2, PLD3, PLD4, PLD5, PLD6, PLEC, PLEK, PLEKHA1, PLEKHA2, PLEKHA3, PLEKHA5, PLEKHA6, PLEKHA7, PLEKHA8, PLEKHB1, PLEKHB2, PLEKHD1, PLEKHF1, PLEKHF2, PLEKHG1, PLEKHG2, PLEKHG3, PLEKHG4,
PLEKHG4B, PLEKHG5, PLEKHG6, PLEKHG7, PLEKHH1, PLEKHH2, PLEKHH3, PLEKHJ1, PLEKHM1, PLEKHM2, PLEKHM3, PLEKHN1, PLEKHO1, PLEKHO2, PLEKHS1, PLGRKT, PLIN2, PLIN3, PLIN4, PLK1, PLK2, PLK3, PLK4, PLK5, PLLP,
PLOD1, PLOD2, PLOD3, PLP2, PLPBP, PLPP1, PLPP2, PLPP3, PLPP4, PLPP5, PLPP6, PLPPR1, PLPPR2, PLPPR3, PLRG1, PLS1, PLS3, PLSCR1, PLSCR2, PLSCR3, PLSCR4, PLTP, PLVAP, PLXDC1, PLXDC2,
PLXNA2, PLXNA3, PLXNA4, PLXNB1, PLXNB2, PLXNB3, PLXNC1, PLXND1, PM20D2, PMAIP1, PMEL, PMEPA1, PMF1, PMFBP1, PMM1, PMM2, PMP22, PMPCA, PMPCB, PMS1, PMS2, PMVK, PNCK, PNISR, PNKD,
PNKP, PNLDC1, PNMA1, PNMA2, PNMA3, PNMT, PNN, PNO1, PNP, PNPLA1, PNPLA2, PNPLA3, PNPLA6, PNPLA7, PNPLA8, PNPO, PNPT1, PNRC1, PNRC2, POC1A, POC1B, POC1B-GALNT4, POC5, PODXL, PODXL2,
POFUT1, POFUT2, POFUT3, POFUT4, POGK, POGLUT1, POGLUT2, POGLUT3, POGZ, POLA1, POLA2, POLB, POLD1, POLD2, POLD3, POLD4, POLDIP2, POLDIP3, POLE, POLE2, POLE3, POLE4, POLG, POLG2, POLH,
POLI, POLK, POLL, POLM, POLN, POLQ, POLR1A, POLR1B, POLR1C, POLR1D, POLR1E, POLR1F, POLR1G, POLR2A, POLR2B, POLR2C, POLR2D, POLR2E, POLR2F, POLR2G, POLR2H, POLR2I, POLR2J, POLR2J3, POLR2K,
POLR2L, POLR2M, POLR3A, POLR3B, POLR3C, POLR3D, POLR3E, POLR3F, POLR3G, POLR3GL, POLR3H, POLR3K, POLRMT, POM121, POM121C, POM121L2, POMGNT1, POMGNT2, POMK, POMP, POMT1, POMT2, POMZP3, PON2, PON3,
POP1, POP4, POP5, POP7, POPDC1, POPDC3, POR, PORCN, POT1, POU2F1, POU2F2, POU2F3, POU3F1, POU3F2, POU3F3, POU4F1, POU4F2, POU6F1, POU6F2, PPA1, PPA2, PPAN, PPARA, PPARD, PPARG,
PPARGC1A, PPARGC1B, PPAT, PPBP, PPCDC, PPCS, PPDPF, PPEF1, PPFIA1, PPFIA2, PPFIA3, PPFIA4, PPFIBP1, PPFIBP2, PPHLN1, PPIA, PPIB, PPIC, PPID, PPIE, PPIF, PPIG, PPIH, PPIL1, PPIL2,
PPIL3, PPIL4, PPIL6, PPIP5K2, PPL, PPM1A, PPM1B, PPM1D, PPM1E, PPM1F, PPM1G, PPM1H, PPM1J, PPM1K, PPM1L, PPM1M, PPM1N, PPME1, PPOX, PPP1CA, PPP1CB, PPP1CC, PPP1R10, PPP1R11, PPP1R12A,
PPP1R12B, PPP1R12C, PPP1R13B, PPP1R13L, PPP1R14A, PPP1R14B, PPP1R14C, PPP1R15A, PPP1R15B, PPP1R16A, PPP1R16B, PPP1R18, PPP1R1A, PPP1R2, PPP1R21, PPP1R26, PPP1R35, PPP1R36, PPP1R37, PPP1R3A, PPP1R3B, PPP1R3D, PPP1R3E, PPP1R3F, PPP1R3G,
PPP1R42, PPP1R7, PPP1R8, PPP1R9A, PPP1R9B, PPP2CA, PPP2CB, PPP2R1A, PPP2R1B, PPP2R2A, PPP2R2C, PPP2R2D, PPP2R3A, PPP2R3B, PPP2R3C, PPP2R5A, PPP2R5B, PPP2R5C, PPP2R5D, PPP2R5E, PPP3CA, PPP3CB, PPP3CC, PPP3R1, PPP4C,
PPP4R1, PPP4R2, PPP4R3A, PPP4R3B, PPP4R4, PPP5C, PPP5D1P, PPP6C, PPP6R1, PPP6R2, PPP6R3, PPRC1, PPT1, PPT2, PPTC7, PPWD1, PQBP1, PRAC1, PRAC2, PRADC1, PRAF2, PRAG1, PRAME, PRB2, PRC1,
PRCC, PRCP, PRDM1, PRDM10, PRDM11, PRDM14, PRDM15, PRDM16, PRDM2, PRDM4, PRDM5, PRDM6, PRDM8, PRDM9, PRDX1, PRDX2, PRDX3, PRDX4, PRDX5, PRDX6, PREB, PRELID1, PRELID2, PRELID3A, PRELID3B,
PREP, PREPL, PREX1, PREX2, PRH1, PRICKLE1, PRICKLE2, PRICKLE3, PRICKLE4, PRIM1, PRIM2, PRIMA1, PRIMPOL, PRKAA1, PRKAA2, PRKAB1, PRKAB2, PRKACA, PRKACB, PRKACG, PRKAG1, PRKAG2, PRKAR1A, PRKAR1B, PRKAR2A,
PRKAR2B, PRKCA, PRKCB, PRKCD, PRKCE, PRKCG, PRKCH, PRKCI, PRKCQ, PRKCSH, PRKCZ, PRKD1, PRKD2, PRKD3, PRKDC, PRKG2, PRKN, PRKRA, PRKRIP1, PRKX, PRLHR, PRLR, PRMT1, PRMT2, PRMT2IP,
PRMT3, PRMT5, PRMT6, PRMT7, PRMT9, PRNP, PROC, PROCA1, PROK2, PROKR1, PROM2, PRORP, PROS1, PROSER1, PROSER2, PROSER3, PROX1, PRP4K, PRPF18, PRPF19, PRPF3, PRPF31, PRPF38B, PRPF39, PRPF4,
PRPF40A, PRPF40B, PRPF6, PRPF8, PRPH, PRPS1, PRPS2, PRPSAP1, PRPSAP2, PRR11, PRR12, PRR13, PRR14, PRR14L, PRR15, PRR16, PRR18, PRR19, PRR22, PRR25, PRR29, PRR3, PRR34, PRR35, PRR36,
PRR4, PRR5, PRR5-ARHGAP8, PRR5L, PRR7, PRRC1, PRRC2A, PRRC2B, PRRC2C, PRRG1, PRRG2, PRRG4, PRRT1, PRRT1B, PRRT2, PRRT3, PRRT4, PRRX2, PRSS12, PRSS16, PRSS2, PRSS21, PRSS22, PRSS23, PRSS27,
PRSS3, PRSS35, PRSS36, PRSS45P, PRSS48, PRSS50, PRSS56, PRSS57, PRSS8, PRTFDC1, PRTG, PRTN3, PRUNE1, PRUNE2, PRX, PRXL2A, PRXL2B, PRXL2C, PSAP, PSAT1, PSCA, PSD, PSD2, PSD3, PSD4,
PSEN1, PSEN2, PSENEN, PSIP1, PSKH1, PSMA1, PSMA2, PSMA3, PSMA4, PSMA5, PSMA6, PSMA7, PSMB1, PSMB10, PSMB2, PSMB3, PSMB4, PSMB5, PSMB6, PSMB7, PSMB8, PSMB9, PSMC1, PSMC2, PSMC3,
PSMC3IP, PSMC4, PSMC5, PSMC6, PSMD1, PSMD11, PSMD12, PSMD13, PSMD14, PSMD2, PSMD3, PSMD4, PSMD5, PSMD6, PSMD7, PSMD8, PSMD9, PSME1, PSME2, PSME3, PSME3IP1, PSME4, PSMF1, PSMG1, PSMG2,
PSMG3, PSMG4, PSORS1C1, PSPC1, PSPH, PSRC1, PSTK, PSTPIP1, PSTPIP2, PTAR1, PTBP1, PTBP2, PTBP3, PTCD1, PTCD2, PTCD3, PTCH1, PTCH2, PTCHD1, PTCHD4, PTDSS1, PTDSS2, PTEN, PTER, PTF1A,
PTGDS, PTGER1, PTGER2, PTGER3, PTGER4, PTGES, PTGES2, PTGES3, PTGES3L, PTGFRN, PTGIS, PTGR1, PTGR2, PTGR3, PTGS2, PTH1R, PTHLH, PTK2, PTK2B, PTK6, PTK7, PTMA, PTMS, PTOV1, PTP4A1,
PTP4A2, PTPA, PTPDC1, PTPMT1, PTPN1, PTPN11, PTPN12, PTPN13, PTPN14, PTPN18, PTPN2, PTPN21, PTPN22, PTPN23, PTPN3, PTPN4, PTPN6, PTPN7, PTPN9, PTPRA, PTPRB, PTPRC, PTPRCAP, PTPRD, PTPRE,
PTPRF, PTPRG, PTPRH, PTPRJ, PTPRK, PTPRM, PTPRN, PTPRN2, PTPRS, PTPRU, PTPRZ1, PTRH1, PTRH2, PTRHD1, PTS, PTTG1, PTTG1IP, PUDP, PUF60, PUM1, PUM2, PUM3, PURA, PURB, PURG,
PUS1, PUS10, PUS3, PUS7, PUS7L, PUSL1, PVALB, PVALEF, PVR, PWP1, PWWP2A, PWWP2B, PWWP3A, PXDC1, PXDN, PXK, PXMP2, PXMP4, PXN, PXT1, PXYLP1, PYCR1, PYCR2, PYCR3, PYGB,
PYGL, PYGM, PYGO1, PYGO2, PYHIN1, PYM1, PYROXD1, PYROXD2, PYURF, PYY, QARS1, QDPR, QKI, QNG1, QPCTL, QRFP, QRICH1, QRSL1, QSER1, QSOX1, QSOX2, QTGAL, QTMAN, QTRT1, QTRT2,
R3HCC1, R3HCC1L, R3HDM1, R3HDM2, R3HDM4, RAB10, RAB11A, RAB11B, RAB11FIP1, RAB11FIP2, RAB11FIP3, RAB11FIP4, RAB11FIP5, RAB12, RAB13, RAB14, RAB15, RAB17, RAB18, RAB1A, RAB1B, RAB20, RAB21, RAB22A, RAB23,
RAB24, RAB25, RAB26, RAB27A, RAB27B, RAB28, RAB29, RAB2A, RAB2B, RAB30, RAB31, RAB32, RAB33A, RAB33B, RAB34, RAB35, RAB36, RAB37, RAB39A, RAB39B, RAB3A, RAB3B, RAB3C, RAB3D, RAB3GAP2,
RAB3IL1, RAB3IP, RAB40B, RAB40C, RAB43, RAB44, RAB4A, RAB4B, RAB5A, RAB5B, RAB5C, RAB5IF, RAB6A, RAB6B, RAB6C, RAB6D, RAB7A, RAB7B, RAB8A, RAB8B, RAB9A, RAB9B, RABAC1, RABEP1, RABEP2,
RABEPK, RABGAP1, RABGAP1L, RABGEF1, RABGGTA, RABGGTB, RABIF, RABL2A, RABL2B, RABL3, RABL6, RAC1, RAC2, RAC3, RACGAP1, RACK1, RAD1, RAD17, RAD21, RAD21L1, RAD23A, RAD23B, RAD50, RAD51, RAD51AP1,
RAD51B, RAD51C, RAD51D, RAD52, RAD54B, RAD54L, RAD54L2, RAD9A, RAD9B, RADIL, RADX, RAE1, RAET1E, RAET1G, RAET1L, RAF1, RAG1, RAG2, RAI1, RAI14, RALA, RALB, RALBP1, RALGAPA1, RALGAPA2,
RALGAPB, RALGDS, RALGPS1, RALGPS2, RALY, RALYL, RAMAC, RAMP1, RAMP2, RAMP3, RAN, RANBP1, RANBP10, RANBP17, RANBP2, RANBP3, RANBP6, RANBP9, RANGAP1, RANGRF, RAP1A, RAP1B, RAP1GAP, RAP1GAP2, RAP1GDS1,
RAP2A, RAP2B, RAP2C, RAPGEF1, RAPGEF2, RAPGEF3, RAPGEF4, RAPGEF5, RAPGEF6, RAPGEFL1, RAPH1, RARA, RARB, RARG, RARS1, RARS2, RASA1, RASA2, RASA3, RASA4B, RASAL1, RASAL2, RASAL3, RASD1, RASD2,
RASEF, RASGEF1A, RASGEF1B, RASGEF1C, RASGRF1, RASGRF2, RASGRP1, RASGRP2, RASGRP3, RASGRP4, RASIP1, RASL10A, RASL10B, RASL11A, RASL11B, RASL12, RASSF1, RASSF2, RASSF3, RASSF4, RASSF5, RASSF7, RASSF8, RAVER1, RAVER2,
RB1, RB1CC1, RBAK, RBAK-RBAKDN, RBBP4, RBBP5, RBBP6, RBBP7, RBBP8, RBBP8NL, RBBP9, RBCK1, RBFA, RBFOX1, RBFOX2, RBFOX3, RBIS, RBKS, RBL1, RBL2, RBM10, RBM11, RBM12, RBM12B, RBM14,
RBM15, RBM15B, RBM17, RBM18, RBM19, RBM20, RBM22, RBM23, RBM24, RBM25, RBM26, RBM27, RBM28, RBM3, RBM33, RBM34, RBM38, RBM39, RBM4, RBM42, RBM43, RBM45, RBM47, RBM48, RBM4B,
RBM5, RBM6, RBM7, RBM8A, RBMS1, RBMX, RBMX2, RBMXL1, RBP5, RBP7, RBPJ, RBPJL, RBPMS, RBPMS2, RBSN, RBX1, RC3H1, RC3H2, RCAN1, RCAN2, RCAN3, RCBTB1, RCBTB2, RCC1, RCC1L,
RCC2, RCCD1, RCE1, RCHY1, RCL1, RCN1, RCN2, RCN3, RCOR1, RCOR2, RCOR3, RCSD1, RDH10, RDH11, RDH13, RDH14, RDM1, RDX, RECK, RECQL, RECQL4, RECQL5, REEP1, REEP2, REEP3,
REEP4, REEP5, REEP6, REL, RELA, RELB, RELCH, RELL1, RELL2, RELN, RELT, REN, REPIN1, REPS1, REPS2, RER1, RERE, RERG, RESF1, RESP18, REST, RET, RETREG1, RETREG2, RETREG3,
RETSAT, REV1, REV3L, REX1BD, REXO1, REXO2, REXO4, REXO5, RFC1, RFC2, RFC3, RFC4, RFC5, RFESD, RFFL, RFK, RFLNA, RFNG, RFPL2, RFT1, RFWD3, RFX1, RFX2, RFX3, RFX4,
RFX5, RFX6, RFX7, RFX8, RFXANK, RFXAP, RGCC, RGL1, RGL2, RGL3, RGL4, RGMA, RGMB, RGP1, RGPD2, RGPD4, RGPD8, RGR, RGS1, RGS10, RGS11, RGS12, RGS14, RGS16, RGS17,
RGS18, RGS19, RGS2, RGS20, RGS3, RGS5, RGS6, RGS7, RGS7BP, RGS9, RGS9BP, RGSL1, RHAG, RHBDD1, RHBDD2, RHBDD3, RHBDF1, RHBDF2, RHBDL1, RHBDL2, RHBDL3, RHBG, RHCE, RHEB, RHEBL1,
RHEX, RHNO1, RHOA, RHOB, RHOBTB1, RHOBTB2, RHOBTB3, RHOC, RHOD, RHOF, RHOG, RHOQ, RHOT1, RHOT2, RHOU, RHOV, RHPN1, RHPN2, RIBC1, RIBC2, RIC1, RIC3, RIC8A, RIC8B, RICTOR,
RIDA, RIF1, RIGI, RILP, RILPL1, RILPL2, RIMBP3, RIMKLA, RIMKLB, RIMOC1, RIMS1, RIMS2, RIMS3, RIMS4, RIN1, RIN2, RIN3, RING1, RINL, RINT1, RIOK1, RIOK2, RIOX1, RIOX2, RIPK1,
RIPK2, RIPK3, RIPK4, RIPOR1, RIPOR2, RIPOR3, RIT1, RITA1, RLF, RLIG1, RLIM, RLN2, RMC1, RMDN1, RMDN2, RMDN3, RMI1, RMI2, RMND1, RMND5A, RMND5B, RMP64, RNASE11, RNASE2, RNASE3,
RNASE4, RNASE6, RNASEH1, RNASEH2A, RNASEH2B, RNASEH2C, RNASEK, RNASEK-C17orf49, RNASET2, RND1, RND2, RND3, RNF10, RNF103, RNF11, RNF111, RNF113A, RNF114, RNF115, RNF121, RNF122, RNF123, RNF126, RNF13, RNF130,
RNF135, RNF138, RNF139, RNF14, RNF141, RNF144A, RNF144B, RNF145, RNF146, RNF149, RNF150, RNF151, RNF152, RNF157, RNF166, RNF167, RNF168, RNF169, RNF170, RNF175, RNF180, RNF181, RNF182, RNF185, RNF186,
RNF187, RNF19A, RNF19B, RNF2, RNF20, RNF207, RNF208, RNF212, RNF213, RNF214, RNF215, RNF216, RNF217, RNF220, RNF223, RNF224, RNF225, RNF227, RNF24, RNF25, RNF26, RNF31, RNF32, RNF34, RNF38,
RNF4, RNF40, RNF41, RNF43, RNF44, RNF5, RNF6, RNF7, RNF8, RNFT1, RNFT2, RNGTT, RNH1, RNLS, RNMT, RNPC3, RNPEP, RNPEPL1, RNPS1, RO60, ROBO1, ROBO2, ROBO3, ROCK1, ROCK2,
ROGDI, ROM1, ROMO1, ROPN1L, ROR1, ROR2, RORA, RORC, RP2, RP9, RPA1, RPA2, RPA3, RPAIN, RPAP1, RPAP2, RPAP3, RPE, RPEL1, RPF1, RPF2, RPGR, RPGRIP1, RPGRIP1L, RPH3AL,
RPIA, RPL10, RPL10A, RPL11, RPL12, RPL13, RPL13A, RPL14, RPL15, RPL17, RPL17-C18orf32, RPL18, RPL18A, RPL19, RPL21, RPL22, RPL22L1, RPL23, RPL23A, RPL24, RPL26, RPL26L1, RPL27, RPL27A, RPL28,
RPL29, RPL3, RPL30, RPL31, RPL32, RPL34, RPL35, RPL35A, RPL36, RPL36A, RPL36A-HNRNPH2, RPL36AL, RPL37, RPL37A, RPL38, RPL39, RPL39L, RPL3L, RPL41, RPL5, RPL6, RPL7, RPL7A, RPL7L1, RPL8,
RPL9, RPLP0, RPLP1, RPLP2, RPN1, RPN2, RPP14, RPP21, RPP25L, RPP30, RPP38, RPP40, RPRD1A, RPRD1B, RPRD2, RPRM, RPRML, RPS10, RPS10-NUDT3, RPS11, RPS12, RPS13, RPS14, RPS15, RPS15A,
RPS16, RPS17, RPS18, RPS19, RPS19BP1, RPS2, RPS20, RPS21, RPS23, RPS24, RPS25, RPS26, RPS27, RPS27A, RPS27L, RPS28, RPS29, RPS3, RPS3A, RPS4X, RPS4Y1, RPS5, RPS6, RPS6KA1, RPS6KA2,
RPS6KA3, RPS6KA4, RPS6KA5, RPS6KA6, RPS6KB1, RPS6KB2, RPS6KC1, RPS6KL1, RPS7, RPS8, RPSA, RPTOR, RPUSD1, RPUSD2, RPUSD3, RPUSD4, RRAD, RRAGA, RRAGB, RRAGC, RRAGD, RRAS, RRAS2, RRBP1, RREB1,
RRM1, RRM2, RRM2B, RRN3, RRP1, RRP12, RRP15, RRP1B, RRP36, RRP7A, RRP8, RRP9, RRS1, RSAD1, RSAD2, RSBN1, RSBN1L, RSF1, RSL1D1, RSL24D1, RSPH1, RSPH14, RSPH3, RSPO1, RSPO2,
RSPO3, RSPO4, RSPRY1, RSRC1, RSRC2, RSRP1, RSU1, RTBDN, RTCA, RTCB, RTEL1, RTEL1-TNFRSF6B, RTF1, RTF2, RTKN, RTKN2, RTL10, RTL5, RTL6, RTL8A, RTL8C, RTN1, RTN2, RTN3, RTN4,
RTN4IP1, RTN4R, RTN4RL1, RTN4RL2, RTRAF, RTTN, RUBCN, RUBCNL, RUFY1, RUFY2, RUFY3, RUMY1, RUMY2, RUMY4, RUNDC1, RUNDC3A, RUNDC3B, RUNX1, RUNX1T1, RUNX2, RUNX3, RUSC1, RUSC2, RUSF1, RUVBL1,
RUVBL2, RWDD1, RWDD2A, RWDD2B, RWDD3, RWDD4, RXFP1, RXFP3, RXRA, RXRB, RXYLT1, RYBP, RYK, RYR2, S100A1, S100A10, S100A11, S100A12, S100A13, S100A14, S100A2, S100A3, S100A4, S100A6, S100A8,
S100A9, S100PBP, S100Z, S1PR1, S1PR2, S1PR3, S1PR5, SAAL1, SAC3D1, SACK1A, SACK1B, SACK1D, SACK1E, SACK1F, SACK1G, SACK1H, SACM1L, SACS, SAE1, SAFB, SAGE1, SALL1, SALL2, SALL3, SAMD10,
SAMD11, SAMD12, SAMD13, SAMD14, SAMD15, SAMD3, SAMD4A, SAMD4B, SAMD5, SAMD8, SAMHD1, SAMM50, SAMSN1, SAMTOR, SANBR, SAP130, SAP18, SAP25, SAP30, SAP30BP, SAP30L, SAPCD2, SAR1A, SAR1B, SARAF,
SARM1, SARNP, SARS1, SARS2, SART1, SART3, SASH1, SASH3, SASS6, SAT1, SAT2, SATB1, SATB2, SATL1, SAV1, SAXO1, SAXO2, SAXO5, SAXO6, SAYSD1, SBDS, SBF1, SBF2, SBK1, SBK2,
SBNO1, SBNO2, SBSPON, SC5D, SCAF1, SCAF11, SCAF4, SCAF8, SCAI, SCAMP1, SCAMP2, SCAMP3, SCAMP4, SCAMP5, SCAND1, SCAND3, SCAP, SCAPER, SCARA3, SCARA5, SCARB1, SCARB2, SCARF2, SCCPDH, SCD,
SCD5, SCFD1, SCFD2, SCG2, SCG3, SCG5, SCGB1D2, SCGB2A1, SCGB2B2, SCGN, SCIN, SCLT1, SCLY, SCMH1, SCML1, SCML2, SCN1B, SCN4B, SCN5A, SCN8A, SCN9A, SCNM1, SCNN1A, SCNN1G, SCO1,
SCO2, SCOC, SCP2, SCPEP1, SCRIB, SCRN2, SCRN3, SCRT1, SCRT2, SCTR, SCUBE1, SCUBE3, SCX, SCYL1, SCYL2, SCYL3, SDAD1, SDC1, SDC2, SDC3, SDC4, SDCBP, SDCBP2, SDCCAG8, SDE2,
SDF2, SDF2L1, SDF4, SDHA, SDHAF1, SDHAF2, SDHAF3, SDHAF4, SDHB, SDHC, SDHD, SDK1, SDK2, SDR39U1, SDS, SDSL, SEC11A, SEC11C, SEC13, SEC14L1, SEC14L2, SEC14L4, SEC14L5, SEC16A, SEC16B,
SEC22A, SEC22B, SEC22C, SEC23A, SEC23B, SEC23IP, SEC24A, SEC24B, SEC24C, SEC24D, SEC31A, SEC61A1, SEC61A2, SEC61B, SEC61G, SEC62, SEC63, SECISBP2, SECISBP2L, SECTM1, SEH1L, SEL1L, SEL1L2, SEL1L3, SELENBP1,
SELENOF, SELENOH, SELENOI, SELENOK, SELENOM, SELENON, SELENOO, SELENOS, SELENOT, SELENOV, SELENOW, SELL, SELPLG, SEM1, SEMA3B, SEMA3C, SEMA3D, SEMA3F, SEMA3G, SEMA4A, SEMA4B, SEMA4C, SEMA4D, SEMA4F, SEMA4G,
SEMA5A, SEMA6A, SEMA6B, SEMA6C, SEMA7A, SEMG1, SENP1, SENP2, SENP3, SENP3-EIF4A1, SENP5, SENP6, SENP7, SENP8, SEPHS1, SEPSECS, SEPTIN1, SEPTIN10, SEPTIN11, SEPTIN2, SEPTIN3, SEPTIN4, SEPTIN5, SEPTIN6, SEPTIN7,
SEPTIN8, SEPTIN9, SERAC1, SERBP1, SERF2, SERGEF, SERHL2, SERINC1, SERINC2, SERINC3, SERINC4, SERINC5, SERP1, SERPINB1, SERPINB2, SERPINB5, SERPINB6, SERPINB8, SERPINE2, SERPINF1, SERPINF2, SERPINH1, SERPINI1, SERTAD1, SERTAD2,
SERTAD3, SERTAD4, SERTM2, SESN1, SESN2, SESN3, SESTD1, SET, SETBP1, SETD1A, SETD1B, SETD2, SETD3, SETD4, SETD5, SETD6, SETD7, SETD9, SETDB1, SETDB2, SETMAR, SETX, SEZ6, SEZ6L, SEZ6L2,
SF1, SF3A1, SF3A2, SF3A3, SF3B1, SF3B2, SF3B3, SF3B4, SF3B5, SF3B6, SFI1, SFMBT1, SFPQ, SFR1, SFRP1, SFRP4, SFRP5, SFSWAP, SFT2D1, SFT2D2, SFT2D3, SFTA2, SFTPA1, SFTPC, SFTPD,
SFXN1, SFXN2, SFXN4, SFXN5, SGCA, SGCB, SGCE, SGF29, SGK1, SGK3, SGMS1, SGMS2, SGO1, SGO2, SGPL1, SGPP1, SGPP2, SGSH, SGSM1, SGSM2, SGSM3, SGTA, SGTB, SH2B1, SH2B2,
SH2B3, SH2D2A, SH2D3C, SH2D4A, SH2D4B, SH2D6, SH2D7, SH3BGR, SH3BGRL, SH3BGRL2, SH3BGRL3, SH3BP1, SH3BP2, SH3BP4, SH3BP5, SH3BP5L, SH3D19, SH3GL1, SH3GL2, SH3GL3, SH3GLB1, SH3GLB2, SH3KBP1, SH3PXD2A, SH3PXD2B,
SH3RF1, SH3RF2, SH3RF3, SH3TC1, SH3YL1, SHANK1, SHANK2, SHANK3, SHARPIN, SHB, SHBG, SHC1, SHC2, SHC3, SHC4, SHCBP1, SHE, SHF, SHFL, SHH, SHISA2, SHISA3, SHISA4, SHISA5, SHISA6,
SHISA7, SHISA8, SHISA9, SHISAL2A, SHISAL2B, SHKBP1, SHLD1, SHLD2, SHLD3, SHMT1, SHMT2, SHOC2, SHOX2, SHPK, SHPRH, SHQ1, SHROOM1, SHROOM2, SHROOM3, SHTN1, SIAE, SIAH1, SIAH2, SIDT1, SIDT2,
SIGIRR, SIGLEC10, SIGLEC6, SIGLECL1, SIGMAR1, SIK2, SIK3, SIKE1, SIL1, SIM1, SIM2, SIMC1, SIN3A, SIN3B, SINHCAF, SIPA1, SIPA1L1, SIPA1L3, SIRAL1, SIRAL2, SIRPA, SIRPB1, SIRPB2, SIRT1, SIRT2,
SIRT3, SIRT4, SIRT5, SIRT6, SIRT7, SIVA1, SIX2, SIX4, SIX5, SKA1, SKA2, SKA3, SKAP1, SKAP2, SKI, SKIC2, SKIC3, SKIC8, SKIDA1, SKIL, SKOR1, SKP1, SKP2, SLA, SLA2
